Regulon: ATHB13 binding targets (part 2 of 3)
Species: Arabidopsis thaliana
Database: Plant Cistrome DAP-seq (O'Malley et al. 2016)
Family: Homeobox
Product: Homeobox-leucine zipper protein family
GEO sample: GSM1925359
Assay: DAP-seq on native, methylated leaf genomic DNA
Peaks: 23232
Target rule: peak summit from 1,000 bp upstream to 200 bp downstream of the gene start

Genes with a peak near their start, continued:
BLH2, AT1G33770, ADF9, AT5G45280, AT3G18952, CKB1, AT5G06060, IMD1, AT5G10010, BRCC36A, AT5G67460, AT1G72480, IQD12, AT3G42970, VLN3, AT1G72230, AT5G01215, AT4G21060, SCRL26, RAB8, AT3G62990, AT5G27810, AT5G06220, RAP, PLIM2a,
AT2G22905, AT2G28270, AT2G41710, PSBY, HEXO2, SAG24, AT2G28410, AFP2, MIR845b, VIP5, TKPR2, AT5G23240, AT1G77855, TRM22, AT1G49032, SCAMP3, MKK7, AT1G06010, CYP71B19, PDF1.5, AT5G53100, J3, PAH2, AT3G14520, AT1G63600,
AT5G37473, AGK2, AT5G46980, AT2G34110, AT4G26380, LCR29, AT5G41614, AT1G07885, AT1G67270, AT5G23170, ARF6, AT4G11170, AT5G22480, AIRP2, AT4G31875, AT5G45095, AT4G30260, EXPA22, CNX7, HB21, MTO3, SERAT2;1, SYP61, AT1G77682, AT1G60730,
MIR164c, AT4G28840, AT1G21520, EMB3147, AT4G24100, AT5G40030, CSLB02, AT1G75770, AT1G61850, AT1G22420, AT5G25280, AT4G29960, AT2G42060, ATL9, AT4G28690, VAR3, AT4G19010, AT3G31430, PUX4, AT1G09440, AT1G28630, AT3G24535, ERMO2, RAN4, AT1G31530,
ABCG20, AT5G40981, AT4G02110, AT5G60553, AT1G62950, AT1G51520, AT2G19390, AT1G70740, AT1G06500, LACS1, AT1G62880, AT4G29950, AT1G77780, GlcNAc1pUT1, YAB5, NCED9, AT1G08050, AT5G17130, AT4G35850, AT1G06610, HCC2, CES, AT3G02290, AT1G51870, PAP9,
AT1G45243, LBD25, AT2G02630, AT2G14390, PLP6, AT1G64405, AT5G07152, ELF4-L2, AT5G06110, AT1G76350, AT1G26773, AT2G30550, YUC9, Fes1B, AT5G14940, AT4G29640, LAC1, AT2G30690, AT3G28940, AT1G53210, PME61, SIP1A, AT3G30300, AT4G04745, AT5G52130,
CYP79C1, CASP4, AT5G54100, AT5G15120, AT1G02320, LSH7, AT1G72250, ABCC5, SCRL7, AT2G04170, AT2G03936, AT5G03510, AT2G32487, LCR28, AT2G46220, CEP3, AT3G48344, AT5G32613, C4H, AT5G48630, AGL48, AT3G57200, XDH2, AST91, BGLU40,
AT5G57270, AT2G16881, AT2G03930, SUV2, UKL2, AT4G04990, EMB2247, AT2G16790, GLP4, ZIP1, PEX11D, AT5G02350, AT1G50100, AT2G28870, AT4G30662, AT1G08580, SPL12, PIRL4, AT4G25030, AT1G14550, AT1G61330, AT2G19050, AT4G08170, YAB2, AT5G51670,
AT5G37560, PIP2;4, AT4G10200, AT1G80580, NUDT21, NIP6;1, AT2G18750, SGP1, PSD3, AT3G26050, CLA1, AT4G39361, MYB108, AT4G36850, KRP2, AT1G75360, LAC12, AT4G00390, AT3G58060, AT1G27420, AT4G34690, AT3G48980, AT1G35190, SWEET14, AT4G21366,
AT4G33720, AT5G44080, AT4G12690, bZIP23, SEH1H, JAZ4, AT1G68810, AT3G21690, BAG2, CYP94B2, AT4G14819, IGMT2, HAF2, RSH2, LCBK2, AT5G41992, AT5G09780, AT1G70720, RAV2, AT2G47010, CXIP2, AT3G61118, DHDPS1, PEX10, AT3G24460,
AT1G76010, GPAT3, AT5G40460, AT2G31990, AT5G50050, PRE5, AT5G65180, ABCG42, UGT71D1, PCAP1, AT4G12950, IDD1, LBO1, CRF11, ESR1, AT5G43180, AT2G44210, AT4G27740, CMT2, AT2G23060, Phox1, IQD29, AT5G09975, SYTA, ASN1,
AT1G75717, AT2G30620, LHCA2, AT5G20970, AT4G15070, RTFL3, AT3G10040, MTHFR2, AGL71, AT3G23190, CYP71B7, LBD39, AT1G11185, LysoPL2, AT1G66790, FUT3, RALFL6, CDG1, ROXY1, AT1G80120, AT3G30778, AT2G27240, Y14, PP2A-1, AT5G62130,
AT3G47590, UGP1, FUT6, WOX8, bZIP58, AT1G69580, SUVR4, AT4G23090, bZIP7, BARS1, AT5G44894, CBF1, AT5G18420, AT1G60320, ARC3, Tic20-IV, GH9B17, AT1G04900, AT5G45780, PHB6, FIE, PDE149, AT3G50520, AT3G13760, UNE17,
AT1G24110, RKP, AT5G46873, ATPMEPCRB, GT72B1, ABCA5, AT4G04320, AT2G36920, OPT6, AT1G10900, AT3G51057, AT1G51320, CINV1, TET15, GA3OX1, AT1G34440, NFU3, CYP71B36, AT5G60460, AT3G51650, AT4G21640, TBL34, IQD5, SAM-2, NET1C,
PLPB, AT4G10870, BGLU5, RID2, AT4G01150, PBP1, MIR167c, SRF8, AT1G45403, LCR38, AT3G19940, AT3G62120, BOP2, RGF9, AT5G21970, AT1G67250, AT5G36130, BZIP17, CYP82C3, SBP3, AT4G21930, PAE2, AT4G39270, AT1G47765, OFP15,
AT4G05497, AT1G29000, ERD5, AT4G11020, AT4G03728, GDU6, AT1G33420, AT5G53830, AT1G80910, WIN1, AT3G29152, AT3G62400, RALF23, AT2G36860, AT3G59730, AT3G25600, AT3G08650, AT3G46910, AT5G56570, WRKY46, AT1G54770, AT2G02680, FLA5, AT4G24050, NUDT11,
UPS5, AT2G19460, AT1G08670, AT3G62540, AT2G39040, AT4G02550, AT1G52130, AT3G50040, RBP-DR1, TPD1, IAA15, DUR3, AT2G04115, BZIP27, CRCK2, BBX15, AT3G14830, AT4G02620, ADH1, AT3G16530, AT3G11530, GTB1, AT2G39130, AT1G28310, AT5G62627,
AT3G50590, RK1, NPGR1, AT2G03560, AT2G18900, AT2G02600, AT2G27420, AT5G42510, THY-2, AT1G26790, AT3G19680, AT2G27940, AT3G11680, AT4G14370, AT5G39865, AT4G30760, AT5G53900, GrxC5, AT4G38040, AT1G34020, AT3G57380, HVA22E, AT5G08510, ATI2, AT5G10278,
AT3G14395, NAC019, CDL1, AT1G29670, AT4G02840, SCRL14, MO1, AT3G12835, AT5G39030, AT5G62760, AT5G50345, AT5G42840, JAL34, ROS3, BBX12, DGK2, AT1G62020, AT3G11950, HTA11, AT5G24318, AT3G25290, AT5G18661, PME5, AT3G06670, AT2G36560,
AGP2, AT1G49900, AT5G63270, AT1G30820, IIL1, AT2G26520, AT1G06120, AT5G37440, ROPGAP3, AT5G10020, AT2G39520, NG1, AT5G10750, PEP7, AT2G21570, TBL38, AT4G13245, AT3G51636, MIR166d, AT1G09740, AT3G51330, AT2G26450, AT1G12015, GolS7, AT4G23770,
AT1G80690, AT1G28240, CYP71A15, CYP707A2, AT1G23300, MYB37, EXT4, ZIP5, AT5G42530, AT3G27950, SRF3, STN7, ARL, AT5G28750, AT1G55265, AT5G37730, AT3G29375, AT1G70080, AT1G17345, VAG2, AT1G52560, LRL1, CPK4, AT1G76620, MYB70,
AT5G04760, AT3G46960, CYP72C1, SEP3, AT1G56300, DAG1, AT4G29120, AT4G10150, BON1, TRM17, PAO2, BEL1, AT1G73480, AT1G18090, AT1G24610, AT5G62610, AT3G26616, NAS4, KAPP, GP ALPHA 1, MDO1, AT1G51210, GXMT1, BSMT1, AT5G64342,
AT1G52670, AT1G53290, NCED3, AT2G23020, VDAC3, FRS9, PYK10, AT5G19740, AT3G44610, AT3G21540, scpl1, AT1G30280, AT1G67455, AT2G02148, AT2G41050, MLS, AT2G36571, AT5G10660, AT2G22802, MC6, AT1G66852, AT3G01190, AT2G25730, CSLB06, AT3G15358,
AT4G18260, AT4G19220, LSH9, AT3G21910, AT4G00560, RTM1, AT3G04050, APL1, AT4G21140, AT1G19230, AT3G56408, AT5G52480, AT2G28010, AT1G65483, AT1G62981, AT5G64420, ENODL19, AT5G48110, AT2G01680, HB-7, NPC6, AT5G19710, AT2G04795, TLP11, MYB95,
AT2G29790, AT1G31440, AT1G08180, AT3G08530, AT5G35526, WPP2, AT2G38420, NUB, AT2G33970, AT5G15200, AT3G56050, IBM1, E1 ALPHA, AT1G10150, CKB4, MIR169e, AT5G05400, AT2G25590, AT4G17020, AT1G34046, AT4G22980, AT1G69760, AT5G06370, PMD1, CM3,
RLK, AT2G32310, AT4G23960, CRK25, AT2G16630, AT5G24880, AT5G47590, AT2G42340, AT1G76250, LSU4, AT2G15590, PIP2B, ATM, ARF1A1C, CYP81D6, AT5G41100, SGS3, AT1G79300, AT5G01090, MYB115, AT1G06148, NF-YB5, AT1G09310, AT3G27210, HSF4,
AT3G20890, AT1G70040, AT1G29640, AT1G66920, AT1G08890, XTH14, AT5G20670, AT3G43402, ckl12, AT4G35380, AT2G23100, AT3G24530, AT5G07430, TMT2, AT5G46580, PIL6, ATPI4K ALPHA, DES1, AT3G04140, AT1G31875, AT1G28375, SK4, AT3G46280, AT1G01310, AT5G67610,
AT1G06480, GPK1, AT1G33850, AT3G08762, AT2G41830, FDM3, AT1G29840, AT1G76070, AT3G50620, TFIIIA, KLCR2, TTG2, 4CL8, FMO GS-OX2, AT3G19340, AT1G14960, AT3G52790, UBC31, AT5G50840, AT5G14460, AT5G09463, NF-YA3, LCR16, MAN1, AT1G60680,
CRK39, AT4G16745, AT3G51130, AT4G18670, AT2G39860, AT3G27090, AT5G46610, AT1G52618, AT5G10570, AT2G40815, HST, AT2G02498, AT4G24973, GGP1, F8H, TRM23, AT4G17610, AT1G21695, AT1G04490, AT5G18550, AT1G19340, AT1G52855, AT5G20447, AT3G24510, AT1G16810,
ABCB23, GSA1, RBP47A, AT4G12825, AT1G68180, ATRER1C1, AT5G42591, MEA, F3H, AT3G13650, AT3G16060, AT2G37840, PAF2, AT5G65687, AT5G07410, AT5G02330, AT1G70200, AT1G21670, CYP705A4, YSL4, AT2G18330, CYP96A1, AT2G28220, AT1G14450, AT3G09320,
AT2G27270, AT2G40360, AT5G62420, AT5G26330, BST1, AT4G14020, ARIA, AT3G13480, RIC6, APC10, AT5G51880, MYB94, AT2G30430, AT1G55260, AT4G11211, BAM2, RGF1, AT5G19500, PPOX, AT1G32910, AT5G38980, AT4G01920, AT5G65550, AT5G37070, AT5G63960,
RPS19, FHA2, AT3G49040, AT5G24370, AT5G38690, GDU3, AT4G15150, XTH8, BLH3, AT4G26810, ADNT1, AT3G14205, CYN, AT2G46420, MYB112, AT5G57070, AT3G58260, GATA20, HAC5, AT5G48220, WRKY10, HB28, PFA-DSP1, BSM, AT2G43500,
AT2G01690, AT1G48195, AT4G17505, AT5G51730, AT1G04000, AL4, AT2G28540, AT3G53190, CCD7, AT3G25011, CP1, AT4G19420, AT3G30540, STR16, QUL2, AT3G10815, LOH2, ERD7, LHT1, AT4G28940, RLK902, AT2G25210, MYR1, AT5G35753, AT5G55660,
HON4, AT1G69520, PAE1, AT5G51812, BRIZ1, CHX15, IAR3, AT1G59690, PSY1R, PDLP1, AT4G22513, AT4G09630, ARR15, MIR869, CVP2, SAG20, AT4G14500, RHD1, IGMT5, AT4G36370, AT3G26511, AT1G13610, RHA1B, GALS3, AT2G02835,
AT5G53810, NHL2, TOPP9, AT2G43600, AT2G02490, TOC75-IV, AT5G55856, AGP4, AT2G22890, MEE66, AT5G54340, AT2G27660, MSRB3, AT4G18380, AT1G77840, AT1G03010, AT1G25260, VIM4, LPR1, PLDBETA2, LLG3, AT4G23730, AT3G54200, AT4G16560, AT5G04830,
RPL12-A, nPAP, AT1G05280, CDKD1;1, AT2G18850, AT3G19030, CYP71B2, AT1G48280, AT3G63090, AT4G16810, AT2G42975, AT3G57630, PSK5, AT1G59550, AT3G48760, ORP1A, AT3G08840, AT1G61180, AT1G62820, PXN, AT3G26935, AT4G22050, AT4G02630, AT3G29260, ZIP3,
BGAL5, AT3G23770, AT2G41810, AT3G29800, AT3G44820, NAC047, CYP71B5, AT3G52570, AT1G05650, AT2G15580, AT5G48550, NAC077, LACS9, AT5G54020, AT1G70110, OSB3, KIS, SDG38, IQD19, AT3G15350, AT2G18360, AT3G47490, AT5G24450, AT1G53345, AT5G66710,
LHCB3, GA20OX1, CAM8, AT1G16489, CKX3, ML1, AT5G25420, AT4G38052, AT4G34800, CAX7, GLP5, MSR2, GLC, AT3G13686, ABCA2, AT1G01170, MAP3KA, AT3G54804, AT3G46890, AT3G56370, AT3G25990, RGP1, SCD1, AT3G29785, AT5G54145,
AT1G61490, AT1G31240, UMAMIT13, AT1G20920, NIT4, GUN1, Cand2, AT1G29600, AT4G23880, LSH2, ASP5, AT5G39230, MYB53, CRR2, AT2G10537, AT5G25930, RWP1, AT5G39970, AT1G16020, AT3G30730, RAB8C, AT3G58800, AT4G11550, AT5G61170, PRORP2,
AT5G14210, AT1G68500, CSLD3, MRB1, CYP705A1, GPDHp, AT5G20050, GPAT1, AT2G35585, AT5G11680, AT5G53710, AT1G28390, AT3G45638, AT2G21420, AT2G33280, HCF109, AT1G10110, SBT5.4, ABCB14, AT5G53144, RGE1, AT1G49952, AT3G45935, AT1G73380, UGT73B2,
LAS, AT1G11070, AT5G54215, FLC, AT5G07230, PSD, MPK10, AT3G24100, AT1G68040, CIPK12, AT1G36390, SCE1, VIM3, KCR2, AT5G28470, AT2G18590, AT5G12060, AT4G19160, PAI2, GRI, AT5G55530, AT1G80620, SWEET17, AT5G28823, FT,
AT4G38660, PRS, AT5G47940, AT4G15242, AT1G11020, AT2G31050, OCT2, DER1, AT1G56270, AT4G18060, AT4G15610, RCI2B, AT3G47348, AT3G23171, MIR390a, RECQL2, PAO5, AT1G17080, SNRK2.7, AT4G00467, RLP35, BGLU18, RD28, AT5G27870, AT5G35570,
AT3G47342, AT4G13990, AT2G37580, AT4G32350, CRR6, AT2G34315, BLH8, CNBT1, AT1G61670, PXMT1, AT4G14000, ATM2, AT3G30841, AT5G66658, AT5G24070, AT3G17265, EMB3010, CER2, AT1G73660, AT4G29240, RKD4, RALFL24, ARF9, AT4G02370, TUA5,
PDF2.5, AT1G04390, MSL10, AT1G24062, MES8, ENODL17, AT5G05570, AT3G16117, MYB122, AT1G62421, PSAE-1, ABCC10, AT1G58602, CcdA, AT5G63940, AT3G44190, CIPK22, AT3G29340, AT1G67150, FIP1, EMB1025, AT4G10780, AT5G47060, AT3G59850, ASG3,
CSD1, AT1G50590, TTA1, AT5G46650, La1, KCO6, AT1G58390, FHY1, AT1G24735, TBL23, HSL1, AT2G36916, AT3G13240, AT3G28850, AT1G58410, AT2G16245, PLDGAMMA3, AT4G04630, AT3G48180, ROPGEF3, AT5G57230, AT1G51240, AT2G39640, AT4G35240, AT4G08263,
AT4G02690, AT4G17453, HS1, AT5G23490, AT2G17600, AT1G26190, AT1G03030, CAL, AT1G12990, AT5G39024, IPT5, AT1G19620, AT5G02360, HSP81-3, DOF4.3, AT3G48210, AT5G06470, ARP2, ABCG24, AT1G76720, PRHA, AT1G68568, VHA-A3, AT3G47160, LOX5,
AT1G62305, GRP14, AT5G22820, AT2G32030, AT1G52565, AT1G48095, DSEL, PP2-A3, AT4G15520, AT1G11655, AT3G25590, AT1G24650, AT4G36700, AT3G19360, SHV2, AT3G55252, AT2G36130, FDH, AT3G25400, AT5G18085, PLL4, AT1G74350, MDH, AT5G10560, NIK2,
AT3G14280, MEE23, AT5G60022, CIPK25, AT1G04800, BOR4, TCP4, AT1G13670, AT4G36790, AT1G29195, AT2G31220, AT5G45360, AT5G43710, AT4G31630, AT1G32385, MIR822, AT1G77910, AT2G39400, SPPL2, AT4G22720, XPO1B, AT5G44820, AT3G49810, AT5G45275, SIR,
WRKY57, AT5G46840, AT1G15530, AT1G76230, AT4G12780, AT5G45470, AT3G20350, AT5G67290, AT5G27495, AGL80, PDF1A, AT4G25940, AT5G59770, AT4G16980, G6PD3, SERK5, AT5G06930, AT5G23700, bZIP4, CMT1, AT1G61795, ATCSLA09, AT1G21528, AT5G49850, AT5G57040,
AT3G58510, AT3G13900, SPPL4, RS2Z32, AT3G22104, AT1G74450, AT2G34355, AT5G35732, CHX2, AT3G22040, AT3G22730, AT5G42860, AT5G46170, BASL, BLH11, MYB58, AT5G49138, AT1G02350, AT2G33960, AT5G51950, AT3G49610, AT1G70000, AT1G18871, AT5G18990, AT1G26370,
AT1G44820, SMAP2, AT1G61170, TPS4, GTE2, IRX14, ATG2, AT3G23940, AT4G36980, QSOX2, LAC11, PYD1, LOL1, AT5G14290, AT1G75760, BSL3, AT2G31800, PLDALPHA1, TRFL10, WRKY11, UGT84A1, AT1G33102, AT2G05632, AT3G27570, AT4G17000,
AT3G58000, AT3G23850, GDU4, FBR12, AT1G30660, AT5G46960, AT1G76920, CYP71B35, AT3G07600, AT3G03230, ST4A, AT1G08592, AT1G29010, AT4G35837, AT3G61930, AT5G11130, AT5G35200, H2AXA, AT2G25270, RIN13, CUL4, AT1G56660, AT5G11325, ARV1, GSTU21,
SINAT2, AT2G35170, AT5G21070, MPK19, AT4G17210, AT2G12475, AT5G54200, MYB4, AT5G38310, AT4G01335, AT3G48970, RHC2A, AT3G08490, BRL2, AT5G24313, AT3G27390, AT5G45580, MSH5, FRA1, AT4G31650, AT5G44900, AT3G17060, SRF7, AT4G24110, AT5G09940,
AT5G18090, AT5G43910, AT3G10180, AT5G35940, AT5G51520, CESA6, AT1G44020, AT2G17500, AT4G10110, AT1G09370, CML38, RABH1c, AT2G16250, SFR2, ABCI10, AT5G17440, AT3G52320, FLA15, AT3G02750, AT1G75970, AT1G36240, BUB3.2, AT4G40011, PGAZAT, AT1G04778,
AT5G43695, AT2G47500, AT1G07580, AT1G19240, AT1G58110, CHR24, CSI1, TS1, AT1G32700, IAA11, AT3G52060, FIS1B, CAT6, AT3G13670, AT5G44830, AT1G51030, AT3G26750, AT5G11310, TTL2, AT3G43670, XPB2, AT1G69150, ERF53, BNQ2, CLE18,
AT3G46206, FRUCT5, LPPepsilon1, AT3G53010, RD21A, AT1G70790, AT4G13050, PDLP7, AT1G26920, AT5G25530, CRCK1, AT4G24200, PGA4, AT1G54950, AT1G29179, TRN2, AT5G14370, AT2G36330, AT4G32370, AT2G21180, AT2G31902, TK1b, AT4G22810, AT5G03995, CBSX5,
AT5G11610, AT1G10530, AT3G02960, AT3G60320, AT5G22310, PTF1, AT4G26660, CLE41, AT3G52800, IAA6, AT3G49450, AT3G43110, NUDX27, AT5G27220, AT1G62510, AT5G49280, AT1G45332, ALDH10A8, AT4G14380, AT1G77650, AT5G49440, AT1G06450, AT4G09060, KCS21, AT4G34588,
AT4G25780, RK2, MIR167a, AT2G04810, CLE19, AT3G07730, NUA, HDA7, COI1, MIR865, AT4G06701, PRF5, AT4G25320, SWN, AIG1, AT5G22580, ATOBGM, AT1G27290, ACL5, RHA3A, AT1G32760, AT3G04900, TT12, AT1G33110, MYB89,
AT3G48400, AT1G69650, SHH1, WRKY3, AT2G14690, AT2G10930, AT5G56770, CSLD5, EIF3C, ALF5, AT1G55690, BPS1, SDP6, LCR39, FMO, ABCC1, AT3G03700, AT5G17200, CYP94B1, ARF19, AT4G26020, AT3G17920, AT3G55430, AT2G36440, AT5G35680,
UGT84B1, HR3, AT5G12220, SPX4, AT3G58890, AT5G46010, sks11, AT1G31720, AT2G40070, AT3G13061, GIS, AT4G11393, WNK1, MHK, CYCB2;1, MIR399b, MLP43, AT2G02730, AT5G17820, RD21B, GSTU3, AT5G44710, AT3G48540, ERF71, AT5G52150,
VSR6, AT5G07225, NCRK, IGMT1, ESL1, AT1G20823, SPT16, AT1G50870, AT1G48190, ABCC14, ENT6, HXK2, AT4G16230, AT3G27270, AT1G51350, AT2G17787, SWEET2, CIPK8, TPS12, HMGB1, AT1G53200, AT5G66310, AT3G06130, AT3G53490, AT4G09070,
PAB5, AT3G04545, AT5G22315, AT5G48470, AT2G42030, AT2G05812, AT2G38330, AT4G02160, PIRL5, AT5G03500, AT1G02990, AT3G49220, RALFL7, AT5G48660, KAI2, AT5G55520, AT2G46662, AT5G45630, AT5G44910, CTF2B, Cand1, AT4G29700, AT1G01490, AT3G07620, SCN1,
AT2G22795, ABCI12, AT4G38730, AT5G48290, IQD23, SEC15B, AT2G30740, TRM12, AT5G04780, AAE3, AT1G15350, ABC4, GSTF14, AT2G40995, AT3G56740, AT4G14490, AT1G11925, CYTC-2, RHS6, AT4G37235, AT1G17780, AT5G23903, MLO1, AT5G24830, AT1G34380,
SWEET11, AT1G09645, GDU7, AT1G54110, AT4G15953, CDC20.3, AT1G48670, AT5G63070, AT5G43680, AT5G46620, AT2G27700, AT3G11300, TRB1, AT1G02670, RLP55, AT3G29570, AT2G18540, AT3G21170, AT5G05598, SK 11, CIPK7, TIP2;3, KT2, AT3G16930, DXPS1,
AT3G43660, AT5G46530, IDL5, AT4G28650, CPR1, AT2G36810, GulLO5, KT1, AT3G56590, AT4G04957, AT3G49820, AT3G61480, AT2G26230, KAC2, AT1G28020, AT4G10320, HSP21, AT3G57540, AT5G42500, HAB1, AT5G06350, NHX3, AT5G01320, AT3G62310, AT3G44870,
AT2G01820, AT4G09690, HCF243, PFD1, ABF4, AT4G22800, AT1G14910, AT5G63370, UGD3, CIA2, CCD8, AT2G03490, AT3G22260, AT5G10160, MYB29, HAT2, AT3G01930, TBL24, HXK1, AT1G73580, AT1G60760, NCED6, AT1G49000, GID1A, AT4G30150,
AT1G76550, CKA1, AT2G34185, AT1G25320, AT4G04750, GPAT4, AT1G15640, AT3G28780, AT1G26300, AT2G25920, AT1G02305, AT3G42870, AT4G31450, PHT1;2, AT5G46874, AT4G16450, AT1G61480, AT4G39404, CBP60G, AT5G02240, SULTR4;1, AT3G60050, AT3G51150, AT1G50820, AT1G42525,
AT3G55580, DFR, AT2G26190, AT1G56145, AT4G18422, AT5G50060, PCS1, CNGC1, AT5G01290, AT5G42210, IPK1, ECR1, HMA4, AT5G01300, AT1G19330, DECOY, HMGB2, AT2G41890, AT4G32800, AT3G50651, RTNLB3, AT2G24693, AT1G73740, AT1G61770, AT1G66720,
AT5G03435, AT5G05070, AT3G52561, AT1G47450, AT1G28180, UBC4, AT5G51680, AT1G27070, HR4, IRX9-L, AT3G29140, AT5G03550, RTFL5, AT2G35880, AT3G04854, AT1G17310, RTNLB13, BEE2, MIR405a, AT1G80470, AT2G19440, AT4G35985, AT5G63990, AT1G07450, AT2G02960,
NAC016, AT1G20132, AT2G33160, AT1G76200, J2, AT1G55460, TBL39, AT2G01560, NAI1, RIC1, AT4G02030, AT4G38060, AT4G07786, SON1, PLDALPHA2, WNK8, AT3G52630, NAS1, CSLC6, AT1G30240, FVE, AT5G57391, AT5G09876, AT5G13560, NGA2,
VSP2, PROPEP2, AT1G07690, AT2G35920, AT3G10290, AT1G67210, AT2G32140, MSS1, GLUR2, ATERDJ3B, AT4G01455, MBD13, EOL2, AT1G31940, AT2G42910, WRKY29, AT3G23540, AT2G19360, AT4G00905, ATL4, CYP71B28, AT2G31480, SGR5, AT3G52740, AT5G34828,
AT5G09620, AT1G66855, AT1G67330, AT1G19600, AT5G14430, AT3G05741, OFP18, AT1G62420, HB4, NEK2, AT4G27850, AT4G12770, AT1G19025, AT2G41160, CT-BMY, GRP5, AT3G24830, G6PD6, AT1G71320, AT5G08580, AT3G27835, AT1G23037, QRT2, AT5G19170, AT1G20590,
CIP111, PBE1, SFH3, AT4G15765, CAM3, AT5G60520, AT1G64840, AR781, AT3G62570, AT1G69570, AT5G26970, AT2G34080, AT2G40745, AT3G62220, AT2G35742, AT1G43980, AT1G78265, LP1, CAK4, PUM10, AT1G75740, CCR2, HOS3-1, CAF1b, SBT4.13,
AT3G21340, NFU2, AT3G01300, AT5G42140, AT1G77800, AT5G56960, ABCD1, AT2G39710, CRY1, AT5G59662, RTFL19, AT1G69900, emb1967, AT1G05575, TAA1, GLTP3, AT3G62050, ABCB1, AT3G43170, PRR2, ERF5, BGAL12, ATPMEPCRC, FQR1, PIRL2,
ARLA1D, WRKY35, AT4G10160, AT5G17010, ORP4B, BTI3, STOMAGEN, GRP23, AT5G03140, AT5G26290, AT4G04960, AT1G32570, AT5G57400, AT1G73600, QUL1, PDIL1-1, AT2G32970, AT1G55615, PGSIP1, AT5G59670, TPR12, AT3G46904, AT3G01329, AT1G28100, ERF3,
AT2G20613, AT4G13495, AT2G27320, TBL10, SUR1, AT1G75090, PHT4;2, TCP24, AT2G45720, AT1G30600, scpl36, FPF1, AT5G33390, AT1G67580, AT1G72510, AT4G38050, CYP702A5, GulLO2, emb2184, EMB3135, BAM1, AT4G27450, COB, ENT1, AT3G03180,
AT5G50120, GSL04, AT1G52810, AT3G01230, PETC, AT1G33811, RBOHA, SDH8, NTM1, PSK2, AT4G22650, ALY2, WRKY69, LEP, DIC2, AT4G13550, AT5G58410, HB-2, AT4G20820, MC7, ABCG32, AT2G25640, RNS1, AT2G22880, LINC3,
AT4G00005, SUS1, BEH4, AT5G08505, AT4G37700, AT1G34340, LOG9, AT1G57770, AT3G49970, AT1G16560, AT2G39725, AT1G80610, AT3G09010, emb1138, AT1G17147, AT5G53380, BRL1, EMB25, MYB36, CYP96A13, AT5G42370, AT3G03940, AT3G01740, AT1G53060, VPS46.1,
AT3G06760, AT4G06598, AT3G43940, AT5G53670, GSTF10, AT5G61940, AT4G37510, AT2G16880, AT3G08960, AT5G59050, AT1G20135, AT1G04295, CYP709B2, GEM, AT1G20320, AT5G61190, AT2G33710, AT4G36590, GASA4, HMA2, MAP65-5, AT1G66830, AT1G20530, AT1G53265, AT1G77992,
AT4G22420, CEP2, AGL19, AT2G31540, LCR7, AT5G59480, CHX17, G3Pp1, AT1G53640, RABA1b, AT2G26600, AT5G22890, ACS6, AT2G25690, NMD3, AT3G29410, LOX1, AT1G67760, AT1G32975, AT2G31090, AT5G19025, AT5G24890, AT5G56075, PRXR1, CAN,
UMAMIT27, AT1G10190, AT4G26385, PME44, AT5G55780, AT4G38030, AT1G44608, AT1G23270, AT3G46600, AT1G57780, ABCI7, TT1, AT3G44450, CPC, AT1G45545, AT2G36110, CBP20, BEH1, AT4G10910, AT3G44980, AT4G08640, AT4G10390, CIPK9, AT1G49960, NAPRT2,
AT1G14686, HB-12, AT3G23633, LNG2, NADK1, AT3G51990, AT2G16800, AT1G12855, PPAN, AT2G13363, AT5G18150, AT2G07290, LCR59, MUB5, FED A, AT2G40760, AT2G25220, COBL7, NRPE3B, AT5G63410, AT1G76240, AT4G21926, AT2G39210, AT2G03510, AT1G61640,
AT1G68440, AT1G55210, EXO70C1, GR-RBP2, AGL23, AT3G26700, AT1G33370, ABCG9, AT4G28030, AT3G12502, EER4, AT1G70900, SPA4, LCR63, AT2G23755, TUB8, AT3G51171, AT5G20810, TKL, AT4G17765, AT3G07890, GASA1, AT5G06490, AT5G54130, AT3G27910,
AT1G59833, ATOZI1, AT3G16800, GSTF4, AT2G19120, AT5G55750, AT3G03160, emb2171, AT1G22067, AT5G25940, EMB506, UMAMIT25, AT5G04910, KUF1, SWI1, cICDH, AT5G15140, SYN3, AT4G26920, AT4G18440, DGS1, AT4G25400, OZF2, AT1G53950, RKD2,
JR1, AT2G35260, AT2G05635, AT1G66880, AT5G19490, UEV1D-4, AT1G49310, AT1G70020, dNK, ATN1, AAT1, CLE13, PHV, AT1G72530, AT5G62660, AT1G02060, AT3G24080, AT5G41630, PP2-A12, NAXT1, AT1G16000, HSP1, AT1G18470, AT3G05110, AT3G49350,
HSP91, GRF6, AT2G05310, AT3G56891, AT2G20170, MSL4, AT2G26355, AT3G23180, AT4G10270, AT1G12530, AT4G10890, bZIP43, AT2G15760, AT5G67390, NAC103, SCRL10, ACD11, EIF3A, AT1G79160, AT1G17200, CYP79B3, AT3G24513, TPPH, IOS1, SAG29,
MYC3, AT2G13900, AT1G02290, AT1G12330, ASG1, AT1G52870, PLS, AT5G44980, BGAL8, AT1G07970, AT4G08630, AT3G21950, AT1G28190, LCR21, HDG8, AT5G01750, AT1G16670, LBD15, bHLH115, AT3G25700, AT1G70390, AT3G11773, ATAF2, AT3G03280, AT2G44370,
SOT7, AT1G61930, AT1G75710, MIR2111b, AT1G72430, AT4G08530, ZIP2, PI4K GAMMA 7, AT5G14510, AT1G02770, AT4G17430, AT3G09950, AT4G01650, AT1G62770, AT1G50380, BPS2, AT4G21650, UGT73B3, AT1G26890, AT3G04390, AT5G58620, LSH6, AT5G54010, AT4G18180, TLL1,
IPK2BETA, SQE2, AT3G28950, MIR391, AT2G17845, SWEET7, AT4G39900, PKDM7D, AT4G08691, ERF1-3, AT3G61690, AT3G51410, PUM7, VIM2, SPDS2, EFS, CCB4, AT2G13542, PUB15, LBD16, AT1G67060, AT1G48960, AT3G46770, SDG40, AT1G67300,
BRC1, AT2G35155, AT5G52420, AT1G77600, AT1G21470, PFD5, AT1G23390, AT2G24060, ADF5, AT3G26561, AT5G24430, AT5G39090, PP2-B7, WAVH1, SGP2, ATCSA-1, AT3G25715, AT1G57670, AT2G23780, MIF3, AT3G44140, APS4, AT3G61160, AT3G04903, MES10,
AT1G17970, AT2G35820, AT4G27290, AT4G05150, AT1G63295, CRY2, AT1G27090, AT1G34270, GulLO7, AT2G14440, AMR1, AT4G26030, SULTR4;2, MEK1, AT1G75870, AT1G77580, AT5G50361, AT4G30990, AT4G17440, AT2G03010, AT4G24565, PCB2, TRN1, NF-YC8, AT3G45580,
AT1G06050, AT1G64355, INT1, AT1G60110, IAMT1, AT5G53730, APRR8, AT1G56220, TBL27, AT2G34655, AT3G46270, GSL03, PDF1.4, AT5G11910, ENODL1, NSL1, ATATH8, AGL26, AGP7, AT3G50580, GAUT11, PDX1.2, PAF1, AT3G07500, AT4G04925,
STP1, SQE6, AT3G24180, WIP3, ABF1, AT5G07770, AT3G60540, CYCA2;3, AT1G72760, MIR397b, AT3G16850, SBH2, AT2G36090, RR16, XGD1, AGL99, ICDH, AT2G33320, AT5G51410, CSLA14, AT5G39220, AT4G35510, EMB2813, AT1G19835, AT1G71450,
AT1G33480, AT1G76510, AT3G28270, ATJ6, AT5G40348, AT1G54700, AT4G17280, UBP19, TIFY8, AT3G59950, AT1G75230, SDR2, DIS1, AT4G32342, NUDX1, AT3G24093, AT2G04280, AT4G09560, AT1G21630, AT1G53285, AT5G17795, AT5G03060, AT3G49930, AT3G26440, LCR17,
AT5G47160, AT4G19410, ATL63, AT1G78460, XYL1, AT5G25990, WIP5, AT1G80180, AT1G44180, AT5G55640, AT5G47000, AT2G27200, GS2, PUB4, MOT1, AT2G04190, FAH1, MYB28, AT3G45110, AT2G24140, BOR1, CAM4, NGA3, ZFP1, AT3G59890,
SAG21, Cand7, AT3G18670, AT2G30460, CAT2, RTV1, AT1G54575, AT5G46710, eIFiso4G2, AT2G11200, AT1G65070, ATSPO11-1, AT5G46950, AT5G47480, ATGA2OX3, AT1G65180, CYCJ18, AT3G52345, AT1G80450, SERPIN1, AT3G13160, AT3G16670, AT5G33370, AT5G10780, AT3G51940,
AT4G15470, AT5G17740, AT2G03380, RD2, IPP1, FAR4, VTE5, CPK15, USPL1, WOX5, AT2G23450, AT1G72880, AT3G13432, UBC25, AT4G16670, MYB57, AT1G33100, AT4G12370, MIR172c, AT1G04330, AT5G57830, AT4G24420, HCF152, BBX30, AT4G10970,
AT1G55205, AT3G45070, PHE1, PAP23, AT1G57777, AT3G18460, TCL1, AT5G03345, AT1G05310, AT5G07800, CYP94C1, AT5G09880, AT3G05770, NiaP, AT3G52760, MYB119, NUDX25, ESP, EPS1, TAS3, AT3G17090, SYP21, AT1G04280, AT3G18280, AT4G23050,
VPS24.1, AT3G43930, RAPTOR2, XSP1, AT2G01330, AT4G05160, AT1G08760, AT3G02250, AT1G32225, AT3G52360, AT3G06090, AT3G23910, AT5G35405, GLR2.8, AT2G34610, AT5G67170, AT1G27040, ADT5, MYB83, EXPA18, UBP15, ACS10, AT2G19893, AT3G54925, AT1G47610,
AT3G19184, AT4G30910, AT3G14490, AT5G45790, PAB1, SUB, AT5G04520, AT2G18530, AGP18, AT3G50230, AT2G30930, TPS8, MYB39, WIN2, AT5G61550, AT3G06660, AT5G01280, AT4G18840, AT2G03780, AT3G50020, GLYR1, PEN2, AT5G66740, AT2G46050, AT5G39370,
JMJ14, AT3G20030, MIR157b, BGLU1, CYP81K2, RGTA2, SCPL32, RAP2.10, AT3G16555, AT4G11355, AT3G45330, VAB3, AT5G15700, AT4G10695, AT3G29970, AT5G03010, AT1G34500, AT5G44350, WRKY2, DEX1, AT5G09976, WRKY23, ABCB19, AT4G31680, AT1G53460,
AT4G32020, AT1G73885, AT2G26160, AT3G13435, AT5G38960, AT1G11670, AT1G13310, SK19, LCR2, RHD3, AT1G36940, AT5G35605, ISA1, AT2G01310, POLD3, GulLO3, AT1G62422, AT3G45093, AT1G28160, AT5G08520, KOB1, AT5G19350, AT3G32050, COR47, AT1G20735,
CNX5, CYP84A4, AT3G11402, AT1G08610, AT3G18282, FMA, AT2G16230, VSR3, AT5G06520, AT3G23270, AT1G54010, AT2G22122, AT1G48540, RR13, MYB30, AT1G31250, AT3G26950, AGP20, BEN1, AT1G78860, AT2G30032, AT1G17744, AT5G08440, AT5G10410, RABA2c,
MYB72, AT2G03350, AT5G66430, LYC, AT1G76280, AT1G14455, ANN6, UPL7, AT2G34585, AT5G37474, AT5G02370, AT4G37250, PLDDELTA, ATSK12, AT3G24120, AT2G46787, AT5G35610, PFK6, CYP706A2, BON3, AT3G20260, AT3G22710, AT5G16590, AO, AT5G02930,
TKI1, GSR 1, AT5G43670, cpHsc70-2, AHL22, AT1G07480, AT1G30860, AT5G41440, AT2G31432, YUC1, AT5G55650, AT3G44171, UMAMIT44, ACBP5, MYB34, MTN1, AT1G21090, AT4G31470, At17.1, AT5G45660, AT1G75160, AT1G52325, AT3G24065, SYP132, AT2G15555,
AT3G12915, NDP1, SAHH2, AT1G65870, AT1G69485, AT4G36500, AT5G07030, AT1G10640, TBL28, AT5G59530, AT4G01170, XCT, AIL7, AT1G67820, LCR36, AT1G21660, AT5G66590, GTR1, AT4G15061, AT5G19870, AT1G46840, LBD27, AT3G60680, AT5G41590, AT3G53930,
AT2G45810, AT4G26470, AT1G22470, AT1G69130, CYS2, ROT3, RBL3, AT2G46150, AT1G73620, LSU2, AT5G14495, AT3G44510, HAP6, PAP20, AT1G12938, AT1G14070, SCRL6, GRL, AT2G30990, AT5G53320, AT4G24790, sks12, SK11, AT1G75150, AT5G61520,
AT3G55420, BAM4, pBRP2, AT5G57567, TRM33, AT5G54520, AT5G24230, TIFY7, AT4G21920, AT5G61670, AT5G65620, SRC2, AT4G31130, AT4G25690, AT5G10770, AT1G01260, CAT7, HDG11, AT1G55045, AT1G24420, LAX3, IQD26, AT4G18930, TPS10, hemb2,
AT3G54780, AT3G28680, AT1G49800, AT2G22160, AT1G70030, AT3G23760, PME2, AT5G62620, AT1G71710, AT3G07950, KEA2, AT1G74330, scpl33, AT5G23390, AT3G51980, AT3G52120, AT1G30350, AT1G56700, AGL64, OTP43, AT3G43960, GID1C, MEE15, AT5G66815, AT4G27654
